Organism: Homo sapiens
Source: ChEA3 tissue library, hematopoietic
Content: genes co-expressed with the factor in samples of this tissue

Co-expressed genes (300):
SIGLEC31P, ZNF607, AC104978.1, ZNF559-ZNF177, NUS1P2, MAP3K7, RBM18, PABPC1P13, NUS1P1, ACTR3P2, GDF7, TASL, TBC1D25, KRT8P27, DNTT, TK2, FDX1, RP11-14C10.2, RP11-176H8.3, IGHV5-78, PABPC1L2A, C6, CCDC24, NMNAT1, YWHAQP5,
ATP1B4, AC073657.1, PIGY, HMHB1, SUPV3L1, RPL17P49, KCNK3, HES2, GGT6, MOBP, CCDC27, ZNF460, RFTN2, ZNF382, ONECUT3, CCDC81, RPS7P6, DGCR5, VPREB1, LNPK, ZFP90, C3orf70, GRAMD2A, HTR1D, RP11-77H9.1,
PCNX4, CHDH, SLC30A2, CHST6, P2RX5-TAX1BP3, PRSS44P, RP11-453N18.1, PDE4C, KSR2, IST1, PGBD5, KIR3DX1, MYT1L, SLC1A6, F2RL3, DENND2A, NOTO, SLC28A2, RP1-296G17.3, CLCN2, DRAXIN, BMPR1A, PNMA2, TMEM239, PSMD10P2,
GIPR, AC074019.2, RGL3, GLB1L3, TMC2, RP11-260N14.1, HEATR5A, DENND2C, RP11-382D8.5, ADAM29, IL17RD, MMAA, CYP3A43, LGSN, DACT3, WDR17, GJC1, GMEB1, C1orf210, CA14, RP11-307A17.2, FER1L4, SSTR2, FFAR4, DOCK8-AS1,
ACER1, EPM2AIP1, INSYN1, SVOP, CTD-2521M24.4, FRMPD3, FITM2, RP11-339B9.1, ACTR3C, ZNF750, MOGAT3, MS4A10, RP11-111M22.2, BCAS4, FRG2, TLCD2, GALR1, RNF207, PROM2, SYNE4, PCDHA5, MARVELD3, RGS13, LDHBP1, TMEM130,
PLPP2, BP-21264C1.1, PRKN, AL645728.1, PTGR1, ACBD7, DNAL1, PLA2G4B, PRR27, TTYH1, LRRC36, LHFPL5, GPR155, PHYHD1, SLC29A4, PCDHA9, SH2D3A, POPDC1, AC110926.4, CA6, SIM2, USHBP1, COX18, FLJ42102, ABCB5,
TMEM213, SLC30A8, AC016712.1, CCDC40, RP11-208P4.1, SLC7A14, LINC03042, HAMP, ZNF774, HSD17B13, HHIP, ZFR2, XRN1, SCIN, FAM177A1, HERC2P5, CCDC142, PCDHB11, SYCP1, RPS6P20, CTRC, CPA4, ZNF556, MEAK7, PCDHB1,
KCTD19, ADAMTS4, OSBPL10, KCNN1, CATSPERG, SCN3B, XPNPEP3, HAP1, SLC24A2, CCDC38, PKD2L2, HERC2P8, TSPAN10, SLC8A1, ADRB3, SIX4, RP11-369K16.1, FLT3LG, MRPS17P1, DNAJC22, RP11-15G8.1, PDLIM3, PRR19, PROSER3, GHR,
PLA2G4C, LGI1, TYRO3, SLC16A10, STKLD1, ARHGEF4, PRELID3A, CYP4F8, BEND2, SCRG1, NPFFR1, PCDHA10, A1BG, APBA3, INO80D, KLF2P4, RP11-137N23.1, ZNF90, MOCS3, CA5A, RAB42, NLRP8, RMC1, ISLR2, MORN3,
RP11-484L7.1, IQCC, ESYT3, AC073065.3, RIMS2, DMRT1, PTGIS, AC008914.1, TCF23, RP11-492D6.3, MYCBPAP, SOX13, MYH7B, RP11-333E13.4, NHLRC3, IQANK1, RPLP0P2, SLC14A2, SAMD5, STRA6, CFAP74, GTF2IRD2, CEACAM19, MOK, CBFA2T2,
ZSCAN2, MPLKIP, FBXO27, ZNF843, ZNF880, TFAP4, CDH18, HNRNPA1P68, SCN2B, P2RX6, MAST1, FGFR2, CCR4, C2orf92, CNKSR3, KRT15, OR13I1P, TACC2, LRRC74BNL, KCNH6, XKR4, TBCK, EFCAB10, C6orf141, RP11-58E21.1,
PIGR, ZSWIM7, STMND1, TTL, TMPRSS11B, CAMK2B, ATP6V0D2, GEMIN2, C5AR2, FAM221B, CMB9-22P13.1, NOS2P3, HOGA1, CPT1C, LASP1NB, ZNF100, TRPV3, ZFP42, DDX25, PPP1R1C, AC093826.1, GPR137C, SIGLEC11, MTND4P30, PCDHGA8

Transcription factor: ZNF747 (zinc finger protein 747)
